Brat1
Mus musculus, miEAA, miRTarBase mature

microRNAs (7):
mmu-miR-1195, mmu-miR-297b-5p, mmu-miR-297a-5p, mmu-miR-297c-5p, mmu-miR-3089-5p, mmu-miR-3102-3p, mmu-miR-1224-5p
